# BODY MASS INDEX AND HDL-C (PAIRWISE)

Organism: Homo sapiens
Source: Enrichr library GWAS Catalog 2025
Set type: genes mapped to variants associated with a trait
Resource: https://www.ebi.ac.uk/gwas

Genes (10):
- ARL15 (ARF like GTPase 15)
- ATXN2 (ataxin 2)
- CLIP1 (CAP-Gly domain containing linker protein 1)
- ETV5 (ETS variant transcription factor 5)
- INHBC (inhibin subunit beta C)
- MACROD1 (mono-ADP ribosylhydrolase 1)
- PDE3A (phosphodiesterase 3A)
- RFLNA (refilin A)
- TOMM40 (translocase of outer mitochondrial membrane 40)
- VEGFA (vascular endothelial growth factor A)
